ZNF233 (zinc finger protein 233)
Homo sapiens, ChEA3 tissue library, endocrine glands

Content: genes co-expressed with the factor in samples of this tissue

Co-expressed genes (300):
AC063976.7, KRTAP9-6, RP11-220D10.1, ASB11, RPL10AP1, SLC47A2, ZNF846, AP000936.1, TAFA5, SNX29P2, EFCAB3, FLJ42102, ZNF669, CTD-2179L22.1, FTH1P2, FAM186A, AC023491.2, TDRD3, RSPH10B2, RSPH10B, RPL10P1, TMEM236, HMGN2P7, PNKD, PMCHL2,
HOGA1, AC145141.1, FYB2, RAB26, CYP3A4, RP1-278E11.3, ZNF585A, MROH8, ARHGAP42P4, CABYR, DBF4B, CES3, RDH5, MED17, SOCS5P4, RP11-577N1.2, NACA4P, RP5-972B16.2, RP11-142L4.3, FGF4, AC138744.2, RP11-748H22.1, HBZ, RP11-444E17.6, DPY19L1P1,
RP11-74M13.4, TPTE2P2, NR1H4, CTD-2576F9.1, RP11-25I15.1, AC018738.2, R3HDM4, CSMD2, AC107983.4, DELEC1, AC068137.13, SLC5A10, MYCBPAP, RPL7AP30, ARPIN, RAB38, PRLHR, RNASEH1, ARHGAP4, RP5-827C21.1, TFPT, WNT7A, MEI1, CATSPERH, ELP6,
MEST, ABI1, PA2G4P2, ADAM29, RP11-214O14.1, RP11-644F5.10, MDS2, ETF1P2, GTPBP10, B4GALT3, RP11-557J10.3, CEACAM8, ZNF100, RPS26P11, AIRIM, ZNF234, MAST1, ZKSCAN5, TSPAN7, FRRS1, GAPDHP58, ZFPL1, LY9, AC104843.3, MTND6P22,
RP11-507M3.1, UBBP1, OGN, POM121L7P, DBF4, ARL6IP6, ZNF343, PIAS4, ZNF470, EXOSC8, KAT14, SETDB2, CTD-2245F17.3, ZCCHC3, KIF5C, ASB9, SLC16A4, RP11-158C21.2, TMEM220, ZBTB3, CTD-2302E22.1, AC002310.17, FTH1P12, INHBE, FCAR,
GOT1, TAL1, MTSS2, ADIPOR1, IMMP1L, RPS20P22, TMEM135, ADPRS, RP11-69H7.2, AC092106.1, HES2, MRPL54, NINJ2, MRPS14, RPS4XP22, C2CD4A, MYLK3, FIS1, MFSD11, FMC1, PRDM7, CTA-215D11.4, TMC2, SPINK1, EPM2A,
RNFT2, PPIAP1, ADH4, TMSB15B, AP1M1, AB019441.29, AC110926.4, RUBCN, SURF2, RP11-289K10.1, GDPD2, ZFP42, MTCO1P25, RP11-641C17.1, FSAF1, SAMTOR, AP4E1, GSPT1, SLC7A14, RPL23P11, RP11-269M20.1, RPL7AP8, STK17A, TMEM70, ARL4AP2,
CTC-454I21.3, CDPF1, AC138517.6, GUSBP3, RPL5P35, NDUFA13, RP11-362F19.2, MAGEB10, RPSAP45, RP11-438J1.1, RUNDC1, ZNF615, ERCC1, HYKK, ZNF543, HNRNPA1P35, TVP23A, ASTL, PDZK1IP1, RPS10P28, TSPAN31, RPL9P18, CATSPERT, PNMA2, COQ5,
PRR5, ALAS2, ZNF542P, C17orf75, RFX4, RPS19BP1, RP11-124L9.1, VDAC1P4, TTLL2, TMEM209, HEXIM1, ZNF596, SSX5, RASSF9, RPS15AP25, CTD-2207O23.10, ZNF99, CHST9, CENATAC, PRR23C, AC069542.1, RPL10P15, RP11-481K9.4, PTMAP8, RPL3P2,
S1PR2, RP11-99A14.1, NCAM1, ZNF224, MAGI2, AC010412.1, AC022405.1, RHOBTB1, STEAP1B, BCO2, SS18L1, CTC-444N24.9, TDP2, UMPS, RP11-615I16.1, RP11-428G5.7, TUBB4AP1, RP11-526D8.11, GAPDHP70, MYCBP, FPGT, NFKBID, SYNJ2BP-COX16, RPL5P11, EIF3KP2,
APC, C9orf85, FOXH1, MRPL30, PIWIL4, CDKN2D, GPR155, AGBL4, RP11-51O6.1, GTF2IP11, OPHN1, ATP5F1AP3, OMD, TMEM78, RPS19P1, RP11-775J23.2, CTD-2384B9.1, HSD11B1L, RP11-140L24.3, RPL6P27, RP11-173E2.1, FBLN7, RP11-134K1.2, CTC-260F20.3, GLB1L3,
DEMA1, ACKR2, HMGN2P17, RP11-389O22.4, DET1, HSP90AB7P, BRD7P1, RP11-22C11.1, ZNF570, CDC34, FAXC, CFAP300, NANOG, RP11-829H16.5, HBD, RP11-118D22.3, AKAP7, FRG2, CTSV, LRRC37A5P, HMGB1P41, RP11-572M11.2, RTRAF, SPESP1, ESCO1
